# ATP-dependent peptidase activity

Organism: Candida albicans SC5314
Source: Gene Ontology annotations
Aspect: molecular function
Evidence codes: IBA biological aspect of ancestor; IEA electronic annotation

Catalysis of the hydrolysis of peptide bonds, driven by ATP hydrolysis.

Genes annotated directly (5):
- AFG3 (AAA family ATPase): enables, IEA
- CAALFM_C200700WA (m-AAA protease subunit): enables, IEA
- CAALFM_C305360CA (uncharacterized protein): enables, IEA
- PIM1 (ATP-dependent Lon protease): enables, IBA
- YME1 (i-AAA protease): enables, IBA

Identifier: GO:0004176
Parent terms: is a peptidase activity; is a ATP-dependent activity
